5-hydroxymethyluracil DNA N-glycosylase activity
Candidozyma auris, Gene Ontology annotations

Catalysis of the removal of 5-hydroxymethyluracil bases by cleaving the N-C1' glycosidic bond between the oxidized pyrimidine and the deoxyribose sugar.

Identifier: GO:0034043
Synonyms: 5-hmU DNA N-glycosylase activity
Parent terms: is a oxidized pyrimidine nucleobase lesion DNA N-glycosylase activity
Aspect: molecular function
Evidence codes: IEA electronic annotation

Genes annotated directly (1):
- B9J08_002890: enables, IEA
